Spastic diplegia
Homo sapiens, Human Phenotype Ontology gene annotations

Spasticity (neuromuscular hypertonia) primarily in the muscles of the legs, hips, and pelvis.

Identifier: HP:0001264
Synonyms: Spastic diparesis; Spastic diplegic
Parent terms: is a Appendicular spasticity

Genes with this phenotype in their diseases (57):
- DARS1 (aspartyl-tRNA synthetase 1): hypomyelination with brain stem and spinal cord involvement and leg spasticity (OMIM:615281, 3/10)
- SLC25A15 (solute carrier family 25 member 15): ornithine translocase deficiency (OMIM:238970, 1/2)
- SORD (sorbitol dehydrogenase): Juvenile amyotrophic lateral sclerosis (ORPHA:300605, frequent)
- UNC13A (unc-13 homolog A): intellectual developmental disorder with seizures and dysmorphic facies (OMIM:621457, 1/1)
- MSL2 (MSL complex subunit 2): Karayol-Borroto-Haghshenas neurodevelopmental syndrome (OMIM:620985, 1/1)
- UBQLN2 (ubiquilin 2): Juvenile amyotrophic lateral sclerosis (ORPHA:300605, frequent)
- TARDBP (TAR DNA binding protein): Juvenile amyotrophic lateral sclerosis (ORPHA:300605, frequent)
- HUWE1 (HECT, UBA and WWE domain containing E3 ubiquitin protein ligase 1): intellectual developmental disorder, X-linked, syndromic, Turner type (OMIM:309590)
- IARS2 (isoleucyl-tRNA synthetase 2, mitochondrial): Leigh syndrome (ORPHA:506, occasional)
- ALDH3A2 (aldehyde dehydrogenase 3 family member A2): Sjögren-Larsson syndrome (ORPHA:816, very frequent)
- SOX2 (SRY-box transcription factor 2): anophthalmia/microphthalmia-esophageal atresia syndrome (OMIM:206900)
- PNP (purine nucleoside phosphorylase): purine nucleoside phosphorylase deficiency (OMIM:613179)
- NDE1 (nudE neurodevelopment protein 1): Hydranencephaly (ORPHA:2177, frequent)
- FSD1L (fibronectin type III and SPRY domain containing 1 like): Retinitis pigmentosa 109 (OMIM:621656, 1/6)
- TANGO2 (transport and golgi organization 2 homolog): recurrent metabolic encephalomyopathic crises-rhabdomyolysis-cardiac arrhythmia-intellectual disability syndrome (OMIM:616878, occasional)
- SIGMAR1 (sigma receptor chaperone 1): Juvenile amyotrophic lateral sclerosis (ORPHA:300605, frequent)
- SPTLC1 (serine palmitoyltransferase long chain base subunit 1): Juvenile amyotrophic lateral sclerosis (ORPHA:300605, frequent)
- PSAP (prosaposin): Infantile Krabbe disease (ORPHA:206436, very rare)
- LRRC7 (leucine rich repeat containing 7): autosomal dominant intellectual developmental disorder 77 (OMIM:621415, 1/1)
- SPTBN1 (spectrin beta, non-erythrocytic 1): developmental delay, impaired speech, and behavioral abnormalities (OMIM:619475, 1/29)
- AARS1 (alanyl-tRNA synthetase 1): trichothiodystrophy 8, nonphotosensitive (OMIM:619691, 1/2)
- SPTLC2 (serine palmitoyltransferase long chain base subunit 2): Juvenile amyotrophic lateral sclerosis (ORPHA:300605, frequent)
- HSD17B4 (hydroxysteroid 17-beta dehydrogenase 4): Perrault syndrome 1 (OMIM:233400, occasional)
- RAB3GAP2 (RAB3 GTPase activating non-catalytic protein subunit 2): Warburg micro syndrome 2 (OMIM:614225); Martsolf syndrome 1 (OMIM:212720, 2/2)
- SPG11 (SPG11 vesicle trafficking associated, spatacsin): Juvenile amyotrophic lateral sclerosis (ORPHA:300605, frequent)
- RAB3GAP1 (RAB3 GTPase activating protein catalytic subunit 1): Warburg micro syndrome 1 (OMIM:600118); Martsolf Syndrome 2 (OMIM:619420, 1/1)
- SIX6 (SIX homeobox 6): anophthalmia/microphthalmia-esophageal atresia syndrome (OMIM:206900)
- GCDH (glutaryl-CoA dehydrogenase): glutaryl-CoA dehydrogenase deficiency (OMIM:231670)
- H4C5 (H4 clustered histone 5): Tessadori-Van Haaften neurodevelopmental syndrome 3 (OMIM:619950, 1/17)
- PQBP1 (polyglutamine binding protein 1): X-linked intellectual disability, Golabi-Ito-Hall type (ORPHA:93947, frequent)
- NAA10 (N-alpha-acetyltransferase 10, NatA catalytic subunit): microphthalmia, syndromic 1 (OMIM:309800)
- SYNE1 (spectrin repeat containing nuclear envelope protein 1): Juvenile amyotrophic lateral sclerosis (ORPHA:300605, frequent)
- ADD3 (adducin 3): cerebral palsy, spastic quadriplegic, 3 (OMIM:617008)
- RNU7-1 (RNA, U7 small nuclear 1): Aicardi-Goutieres syndrome 9 (OMIM:619487, 2/16)
- BCOR (BCL6 corepressor): microphthalmia, syndromic 1 (OMIM:309800)
- ATP13A2 (ATPase cation transporting 13A2): Juvenile amyotrophic lateral sclerosis (ORPHA:300605, frequent)
- GLRX5 (glutaredoxin 5): Childhood-onset spasticity with hyperglycinemia (ORPHA:401866, frequent); spasticity-ataxia-gait anomalies syndrome (OMIM:616859)
- CTNNB1 (catenin beta 1): severe intellectual disability-progressive spastic diplegia syndrome (OMIM:615075, 1/4)
- ELP2 (elongator acetyltransferase complex subunit 2): intellectual developmental disorder, autosomal recessive 58 (OMIM:617270, 2/2)
- ACP5 (acid phosphatase 5, tartrate resistant): Spondyloenchondrodysplasia with immune dysregulation (OMIM:607944)
- GNE (glucosamine (UDP-N-acetyl)-2-epimerase/N-acetylmannosamine kinase): Juvenile amyotrophic lateral sclerosis (ORPHA:300605, frequent)
- TUBB3 (tubulin beta 3 class III): Cortical dysgenesis with pontocerebellar hypoplasia due to TUBB3 mutation (ORPHA:300570, occasional)
- TRMT2B (tRNA methyltransferase 2B): Juvenile amyotrophic lateral sclerosis (ORPHA:300605, frequent)
- FLNA (filamin A): intestinal pseudoobstruction, neuronal, chronic idiopathic, X-linked (OMIM:300048, occasional)
- AASS (aminoadipate-semialdehyde synthase): Hyperlysinemia (ORPHA:2203, occasional); Saccharopinuria (ORPHA:3124, occasional)
- COXFA4 (cytochrome c oxidase associated subunit FA4): mitochondrial complex IV deficiency, nuclear type 21 (OMIM:619065)
- CFAP20 (cilia and flagella associated protein 20): retinitis pigmentosa 107 (OMIM:621587, 1/1)
- GALC (galactosylceramidase): Late-infantile/juvenile Krabbe disease (ORPHA:206443, frequent); Infantile Krabbe disease (ORPHA:206436, very rare)
- NTRK2 (neurotrophic receptor tyrosine kinase 2): developmental and epileptic encephalopathy, 58 (OMIM:617830, 1/4)
- ALS2 (alsin Rho guanine nucleotide exchange factor ALS2): Juvenile amyotrophic lateral sclerosis (ORPHA:300605, frequent); amyotrophic lateral sclerosis type 2, juvenile (OMIM:205100, 1/3)
- RNU4-2 (RNA, U4 small nuclear 2): neurodevelopmental disorder with hypotonia, brain anomalies, distinctive facies, and absent language (OMIM:620851, 2/49)
- PDHX (pyruvate dehydrogenase complex component X): Pyruvate dehydrogenase E3-binding protein deficiency (ORPHA:255182, frequent)
- ERLIN1 (ER lipid raft associated 1): Juvenile amyotrophic lateral sclerosis (ORPHA:300605, frequent)
- FUS (FUS DNA/RNA binding protein): Juvenile amyotrophic lateral sclerosis (ORPHA:300605, frequent)
- HSD17B10 (hydroxysteroid 17-beta dehydrogenase 10): HSD10 disease, infantile type (ORPHA:391428, occasional)
- AP1S2 (adaptor related protein complex 1 subunit sigma 2): Fried syndrome (ORPHA:85335, very frequent)
- TAF1 (TATA-box binding protein associated factor 1): intellectual developmental disorder, X-linked, syndromic 33 (OMIM:300966, 3/10); X-linked intellectual disability-global development delay-facial dysmorphism-sacral caudal remnant syndrome (ORPHA:480907, occasional)
